# ZSCAN5A (zinc finger and SCAN domain containing 5A) (part 2 of 2)

Organism: Homo sapiens
Source: GTRD 20.06
Method: at least one ChIP-seq meta-cluster of the factor in the promoter, -1000 to +100 bp from the transcription start site

Bound genes, continued:
FER, FERMT2, FFAR2, FFAR4, FGF12, FGF14-AS2, FGF14-IT1, FGF5, FHAD1, FHIP2A, FIBIN, FIGN, FIGNL1, FILIP1L, FKBP11, FKBP1B, FKTN, FKTN-AS1, FLI1, FLJ13224, FLOT2, FLT1, FLVCR1, FMC1, FMC1-LUC7L2,
FMN2, FMNL2, FMNL3, FN1, FNBP4, FNDC3B, FNDC9, FNTB, FO704657.1, FOS, FOXA1, FOXA2, FOXD3-AS1, FOXF2-DT, FOXG1, FOXJ3, FOXK2, FRA10AC1, FRG1, FRG1-DT, FRG1CP, FRMD6, FSIP2, FTCD, FTH1P6,
FTMT, FTO, FUS, FXR1, FXYD6-AS1, FYRD1, FZD5, G0S2, G2E3, G3BP1, G3BP2, G6PC2, GABBR2, GABRP, GADD45B, GALNT5, GALNT7, GALNT7-DT, GALNTL5, GANC, GAPDHP50, GAPVD1, GAREM1, GARIN1B, GARIN6,
GARNL3, GARS1, GART, GAS7, GASK1B, GASK1B-AS1, GATAD2A, GATM, GBA1, GBA1LP, GBP1, GBX1, GCC2, GCFC2, GCKR, GCLC, GCLM, GCM1, GCN1, GDA, GDAP1L1, GDE1, GDI2, GEN1, GET1,
GGACT, GGCTP1, GIGYF1, GIGYF2, GIHCG, GIPC1, GIT2, GJC1, GK3, GKAP1, GLB1, GLB1L3, GLCCI1, GLDC, GLIPR1L2, GLIPR2, GLRX2, GLRX3, GLS, GLT8D1, GLT8D2, GLTP, GLUL, GMDS-DT, GMEB2,
GMFB, GMNC, GNAI1, GNAI3, GNE, GNL3, GNL3L, GNPTAB, GNS, GOLGA1, GOLGA2P5, GOLGA2P9, GORAB, GOSR1, GOSR2, GP2, GPAM, GPAT4, GPATCH4, GPHN, GPN2, GPN3, GPR107, GPR157, GPR21,
GPR87, GPR89P, GRAMD1B, GRAMD1C, GREM1, GREM1-AS1, GREM2, GRIK2, GRK4, GRK6, GRM4, GRM8, GRPEL1, GRPEL2, GSDME, GSE1, GSG1L, GSN, GSPT1, GSTA4, GSTCD, GSTO2, GTF2A1L, GTF2E2, GTF2H1,
GTF2H3, GTF3C1, GTF3C3, GTSE1, GTSE1-DT, GULP1, GXYLT1, GYG1, GZF1, GZMK, H2AC7, H2AZ1, H2BC7, H2BP3, H3C7, H3C9P, H3P17, H3P18, H3P7, H4C5, H4C8, HABP2, HACD2, HACD4, HADH,
HADHB, HAND2, HAND2-AS1, HARS1, HARS2, HAUS1, HAUS4, HAVCR2, HDAC2, HDAC9, HDDC3, HEATR1, HEATR5A, HEATR5A-DT, HECTD1, HECTD3, HECTD4, HECW1, HECW2, HELB, HELZ, HEMK2, HERC3, HERC4, HERPUD1,
HEY1, HEYL, HFM1, HHIPL2, HIBADH, HIF1A, HIF1AN, HIKESHI, HINT1, HIPK2, HIPK3, HIRA, HJV, HLA-B, HLA-F, HLCS, HMBOX1, HMGB1, HMGB1P49, HMGN1P8, HMGN3, HMGN4, HNF4A, HNRNPA1, HNRNPA3,
HNRNPA3P7, HNRNPC, HNRNPD, HNRNPF, HNRNPLL, HNRNPU, HNRNPUL1, HOGA1, HOMEZ, HOXA3, HOXD8, HP, HP1BP3, HPCAL1, HPS5, HR, HS3ST2, HS3ST6, HSD11B1-AS1, HSD17B12, HSD17B3, HSD17B6, HSD17B7, HSD52, HSP90AA1,
HSPA13, HSPA1B, HSPA4, HSPA6, HSPA7, HSPA9, HSPBP1, HSPE1P22, HSPG2, HSPH1, HTR3C, HTT, HUS1, HUWE1, HYCC1, HYCC2, HYOU1-AS1, IARS1, IBA57, IBTK, ICA1L, IDI1, IFIT1, IFITM5, IFT122,
IFT27, IFT43, IFT46, IFT56, IFT74, IFT74-AS1, IFT88, IGBP1, IGHV3-60, IGHV7-34-1, IGHVII-15-1, IGHVII-28-1, IGHVIII-47-1, IGKV1-12, IGKV1-8, IGKV1D-8, IGKV2-18, IGKV3-11, IGKV6D-41, IGLV1-44, IGLV6-57, IGLVVII-41-1, IGSF10, IGSF22, IHH,
IK, IKZF2, IL10RA, IL12RB2, IL15, IL17RC, IL18R1, IL18RAP, IL20, IL2RB, IL4I1, IL5, IL6ST, ILF2, ILF2P1, ILK, IMMP1L, IMPACT, IMPDH1, INO80, INO80D, INPP5B, INPP5F, INSL6, INTS10,
INTS12, INTS14, INTS15, INTS4, INTS8, INTS9, INTU, INVS, IPO4, IPO5, IPO9, IQCB1, IQCE, IQCK, IQGAP1, IQGAP2, IQSEC1, IRAG1-AS1, IRF3, IRF6, IRF9, IRS2, ISCU, ISG20L2, ISL2,
ITFG1, ITFG2, ITGA3, ITGA9-AS1, ITGAE, ITGB1, ITGB1-DT, ITGB3BP, ITGB7, ITIH4, ITK, ITM2B, ITPKC, ITPR1, ITPR2, ITSN1, IWS1, JADE1, JAKMIP1, JAKMIP2, JARID2, JCHAIN, JMJD1C, JMJD1C-AS1, JMJD4,
JMJD4P1, JPH2, JPH3, JPX, JRKL, JTBP1, JUN, KALRN, KANSL1, KANSL1-AS1, KANSL3, KARS1, KAT8, KATNB1, KATNIP, KBTBD11, KBTBD11-AS1, KBTBD4, KCNIP2, KCNIP4, KCNJ15, KCNJ6, KCNK4, KCNK4-CATSPERZ, KCNMB3,
KCNN2, KCNN3, KCNQ2, KCNQ5, KCNT1, KCNV1, KCTD10, KCTD13, KCTD14, KCTD16, KCTD20, KCTD21-AS1, KCTD5, KDM2A, KDM3A, KDM3B, KDM4A, KDM4B, KDM5A, KDM5B, KEL, KIAA0513, KIAA0825, KIAA1586, KIAA1958,
KIAA2012-AS1, KIAA2013, KIAA2013P1, KIF13A, KIF14, KIF15, KIF21A, KIF23, KIF27, KIF4B, KIF5B, KIF5C, KIF6, KIFC2, KILH, KIR2DP1, KIZ, KLF2-DT, KLF7, KLHDC1, KLHDC2, KLHDC4, KLHL25P1, KLRC1, KMT2A,
KMT2D, KMT5B, KNL1, KNOP1, KPNA2, KPNA6, KPNB1, KPNB1-DT, KRAS, KRT18P25, KRT18P35, KRT19P3, KRT36, KRT4, KRT6A, KSR1, KYAT1, LACTB, LAIR1, LAMA1, LAMA4, LAMA5, LAMP1, LAMTOR5-AS1, LARGE1,
LARP4, LARS1, LASP1, LBR, LCA5L, LCAT, LCE1B, LCE3D, LCE3E, LCE4A, LCEP2, LCMT1, LCN10, LCP1, LDAH, LDB3, LDHA, LDHB, LDLRAD4-AS3, LECT2, LEF1, LEFTY1, LEKR1, LEO1, LEPR,
LEPROT, LGALS13, LGALS9, LGMN, LHFPL3, LHFPL4, LHX8, LIFR-AS1, LIG1, LIG3, LIG4, LILRB1, LILRB3, LIMA1, LIMS1, LIN28B-AS1, LINC-PINT, LINC00240, LINC00294, LINC00327, LINC00485, LINC00486, LINC00494, LINC00570, LINC00605,
LINC00620, LINC00624, LINC00658, LINC00681, LINC00856, LINC00857, LINC00879, LINC00937, LINC00954, LINC00964, LINC01082, LINC01087, LINC01095, LINC01104, LINC01107, LINC01121, LINC01133, LINC01149, LINC01152, LINC01192, LINC01194, LINC01215, LINC01229, LINC01233, LINC01275,
LINC01285, LINC01291, LINC01347, LINC01409, LINC01547, LINC01607, LINC01623, LINC01638, LINC01681, LINC01697, LINC01718, LINC01732, LINC01844, LINC01873, LINC01886, LINC01944, LINC01962, LINC02028, LINC02128, LINC02226, LINC02241, LINC02251, LINC02436, LINC02444, LINC02453,
LINC02487, LINC02498, LINC02583, LINC02608, LINC02622, LINC02644, LINC02684, LINC02739, LINC02762, LINC02790, LINC02791, LINC02798, LINC02800, LINC02833, LINC02863, LINC02868, LINC02900, LINC02955, LINC02965, LINC02985, LINC03063, LIPC, LIPC-AS1, LIX1L, LLGL2,
LMAN1, LMBR1, LMBRD1, LMLN, LMNB2, LMNTD1, LMO1, LMTK3, LNC-LBCS, LNX1-AS1, LOC100128093, LOC100129434, LOC100129847, LOC100130018, LOC100131425, LOC100133225, LOC100133252, LOC100418888, LOC100419318, LOC100419503, LOC100419679, LOC100419859, LOC100420127, LOC100420347, LOC100420424,
LOC100420990, LOC100421173, LOC100421202, LOC100421259, LOC100422225, LOC100422497, LOC100422513, LOC100422528, LOC100422622, LOC100506551, LOC101060021, LOC101926907, LOC101927687, LOC101927708, LOC101927769, LOC101929104, LOC101929372, LOC101929538, LOC101929657, LOC102546299, LOC102723413, LOC102723604, LOC102723670, LOC102724684, LOC104613533,
LOC105369167, LOC105370103, LOC105370921, LOC105371508, LOC105371597, LOC105371956, LOC105372990, LOC105373223, LOC105373346, LOC105374088, LOC105374114, LOC105374235, LOC105374655, LOC105374971, LOC105375743, LOC105376034, LOC105376350, LOC105376805, LOC105377155, LOC105377858, LOC105379829, LOC107984574, LOC107984588, LOC107984851, LOC107984948,
LOC107984970, LOC107986453, LOC112268252, LOC124900181, LOC124900183, LOC124900204, LOC124900217, LOC124900224, LOC124900275, LOC124900285, LOC124900323, LOC124900352, LOC124900375, LOC124900419, LOC124900422, LOC124900423, LOC124900443, LOC124900524, LOC124900577, LOC124900637, LOC124901051, LOC124901582, LOC124901619, LOC124901990, LOC124902567,
LOC124902860, LOC124903031, LOC124903372, LOC124903437, LOC124903567, LOC124903574, LOC124903595, LOC124904411, LOC124904795, LOC124904863, LOC124904880, LOC124905951, LOC127814295, LOC283299, LOC391741, LOC647132, LOC729532, LOC729732, LOC93463, LOH12CR2, LONRF2, LPCAT3, LPIN1, LPIN2, LPP,
LRCH3, LRP3, LRP4-AS1, LRP6, LRPPRC, LRRC2-AS1, LRRC20, LRRC23, LRRC32, LRRC37A, LRRC37A3, LRRC37A6P, LRRC52, LRRC52-AS1, LRRC59, LRRC63, LRRC8A, LRRFIP1, LRRFIP2, LRRK1, LRRTM4, LSG1, LSINCT5, LSM11, LSM14A,
LTA4H, LTN1, LUC7L3, LURAP1L, LXN, LY6G6C, LY86, LYAR, LYLDT1, LYN, LYPLAL1, LYPLAL1-DT, LYRM9, LYZ, LYZL6, LZIC, MACF1, MAFTRR, MAGI1-IT1, MAGOHB, MAK16, MAML1, MAML3, MAN1A2, MAN1C1,
MAN2C1, MANBAL, MANEAL, MANF, MANSC1, MAP1LC3A, MAP1LC3B, MAP3K20-AS1, MAP3K4, MAP3K5-AS1, MAP4, MAP4K2, MAP7, MAP7-AS1, MAPK14, MAPK7, MAPK8, MAPK8IP3, MAPKAP1, MAPKBP1, MAPRE3, MARCHF4, MARCHF6, MARCHF6-DT, MARCHF7,
MARF1, MARK2, MARK2P18, MARK3, MARS1, MARVELD2, MARVELD3, MAST1, MATCAP2, MATN1, MATN2, MATR3, MAVS, MBD5, MBL1P, MBL2, MBOAT2, MBTD1, MBTPS1, MBTPS2, MCC, MCEE, MCFD2, MCL1, MCM10,
MCM4, MCM8, MCM8-AS1, MCM9, MCMBP, MCMDC2, MCOLN1, MCRIP2, MCTP1, MCUB, MDC1, MDH1, MDM2, MECOM, MECR, MED12, MED13, MED15, MED15P6, MED23, MED24, MED31, MED4, MED9, MEF2C,
MEF2C-AS1, MEGF8, MEI1, MELTF, MEMO1, MEN1, MET, METAP2, Metazoa_SRP, METTL15, METTL22, METTL23, METTL25, METTL25B, METTL26, METTL2A, METTL4, METTL5, METTL5P1, METTL6, METTL9, MEX3D, MFAP5, MFN1, MFSD6,
MGA, MGST1, MIA2, MIA3, MICAL2, MICU2, MICU3, MINDY3, MIPEPP3, MIR100HG, MIR1202, MIR1205, MIR124-1HG, MIR1258, MIR1302-3, MIR17HG, MIR1972-1, MIR2276, MIR26A1, MIR26A2, MIR30E, MIR3129, MIR3155A, MIR3198-1, MIR32,
MIR320A, MIR3613, MIR3616, MIR3657, MIR3659HG, MIR4257, MIR4293, MIR431, MIR4320, MIR433, MIR4449, MIR4458HG, MIR4518, MIR4519, MIR4521, MIR4668, MIR4696, MIR4743, MIR5009, MIR5091, MIR516B1, MIR5188, MIR548A2, MIR548AL, MIR548AT,
MIR548D1, MIR548XHG, MIR553, MIR5581, MIR5582, MIR5591, MIR5682, MIR574, MIR602, MIR6076, MIR648, MIR6759, MIR6766, MIR6776, MIR6801, MIR6817, MIR6823, MIR6828, MIR6853, MIR6876, MIR6889, MIR6891, MIR759, MIR762HG, MIR8075,
MIR8077, MIR8086, MIR874, MIR99AHG, MIS12, MIS18A-AS1, MIX23, MKLN1, MKLN1-AS, MKRN3, MLLT6, MLXIP, MMAB, MMD, MMP17, MMP20-AS1, MND1, MOB4, MON1B, MORC3, MORF4L1, MORN4, MORN5, MPC2, MPHOSPH10,
MPHOSPH9, MPI, MPP2, MPPE1, MPRIP, MRAS, MRGPRX5P, MROH6, MROH7, MRPL16, MRPL19, MRPL33, MRPL40, MRPL44, MRPL48, MRPL53, MRPL9, MRPS10, MRPS22, MRPS30, MRPS30-DT, MRPS5, MRTFA, MS4A13, MT1HL1,
MTCH2, MTDHP3, MTF2, MTFR1, MTG1, MTG2, MTHFD1, MTHFD1L, MTIF2, MTIF3, MTLN, MTMR10, MTMR11, MTMR2, MTND1P14, MTND1P34, MTND3P23, MTND3P25, MTND4LP30, MTND4LP7, MTND4P12, MTND4P15, MTO1, MTOR, MTR,
MTRF1L, MTRR, MTUS1, MTUS1-DT, MUC5B, MUTYH, MVK, MX2, MYEOV, MYH10, MYH11, MYNN, MYO10, MYO1A, MYO1D, MYO1H, MYO3A, MYO6, MYO7A, MYOF, MYRFL, MYSM1, NAA25, NAA35, NAALADL2,
NACA, NACAD, NACC1, NAIP, NANOGNB, NANS, NAP1L4, NAPEPLD, NARS2, NASP, NAV2, NAV3, NBAS, NBPF17P, NCALD, NCAN, NCAPD3, NCAPG2, NCAPH, NCDN, NCEH1, NCK1, NCK2, NCKIPSD, NCOA5LP,
NCOA6, NCOA7, NCOR1, NCSTN, NDC80, NDE1, NDST1, NDST2, NDUFA3P2, NDUFA6, NDUFA6-DT, NDUFA8, NDUFA9, NDUFAF5, NDUFAF6, NDUFAF7, NDUFB3, NDUFB8, NDUFB9, NDUFC1, NDUFC2, NDUFC2-KCTD14, NDUFS3, NDUFS7, NEB,
NEDD9, NEFHP2, NEIL3, NEK1, NEK10, NEMF, NET1, NETO2, NEURL4, NFE2L2, NFIC, NFS1, NFU1, NHEJ1, NICN1, NID2, NIFKP4, NIN, NINJ2-AS1, NIPBL, NKX2-1, NLRP3, NLRP5, NMD3, NME1,
NME1-NME2, NME7, NMNAT1, NMRK1, NMT1, NOB1, NOC3L, NOD2, NOL4, NOL4L, NOL7, NOM1, NOP14, NOP16, NOP58, NORAD, NOX3, NOX5, NOXA1, NPAS1, NPC1, NPEPPS, NPHP3, NPL, NPM1P23,
NPW, NQO2, NR1D2, NR1H3, NR1I2, NR2C1, NR2E3, NR2F1-AS1, NR2F2-AS1, NR3C1, NR4A1, NR4A2, NRBP1, NRDC, NREP, NRF1, NRG4, NRIP2, NRXN1, NSD1, NSD2, NSFL1C, NSL1, NSUN2, NSUN3,
NT5C3A, NTF3, NUB1, NUBPL, NUCB2, NUCLEOLIN, NUDC, NUDT14, NUDT16-DT, NUDT16L2P, NUDT6, NUF2, NUP107, NUP133, NUP155, NUP160, NUP188, NUP205, NUP214, NUP37, NUP43, NUP54, NUP62, NUP85, NUP88,
NUP93-DT, NUP98, NUTF2P4, NVL, NXF1, NXPH3, OAS2, OAZ3, OBSL1, OCIAD1, OCRL, ODAD1, ODC1, OGA, OGFOD1, OGT, OLA1, OLR1, OMD, OOEP, OR10AF1P, OR11H5P, OR13Z3P, OR2L8, OR4A18P,
OR4D7P, OR4K3, OR52B6, OR5A1, OR5BA1P, OR6B2, OR6C1, OR6Q1, OR7A10, OR7A19P, OR7A5, OR7C1, OR7E29P, OR8A2P, OR8J3, ORAI1, ORC4, ORM1, OSBP2, OSBPL11, OSBPL5, OSBPL8, OSBPL9, OSER1, OSER1-DT,
OSGEP, OSTF1, OTUD4, OTULIN, OXR1, P2RX4, P2RY8, P3H3, P4HA3, P4HB, PA2G4, PABPC1, PABPC1L, PABPC4, PACC1, PADI1, PADI2, PAFAH1B1, PAICS, PAIP1, PAIP1P1, PAIP2B, PAK1, PALS1, PAMR1,
PANK3, PAPOLA, PARK7, PARP11, PARP2, PARVA, PATJ, PAX6, PAX9, PAXBP1, PAXIP1, PBRM1, PBX1, PCBP2, PCCB, PCDH7, PCDHGA2, PCDHGA3, PCDHGA8, PCDHGA9, PCED1B, PCED1B-AS1, PCGF3, PCLAF, PCLO,
PCM1, PCNX1, PCNX2, PCOLCE2, PCSK5, PCTP, PCYT1A, PDC-AS1, PDCD6IP, PDCD7, PDCL2, PDE4A, PDE4D, PDE7B, PDE7B-AS1, PDE8A, PDLIM2, PDPR, PDXDC2P, PDXK, PDZD2, PEAK1, PEF1, PES1, PEX1,
PFKFB2, PFKFB4, PFN4, PGBD2, PGCKA1, PGF, PGM2, PGM2L1, PHACTR1, PHACTR3, PHAF1, PHAX, PHB1, PHC1, PHC2, PHC3, PHF11, PHF12, PHF20, PHF21A, PHF7, PHF8, PHKG2, PHLDA3, PHLDB1,
PHOX2B, PI3, PICALM, PID1, PIGB, PIGBOS1, PIGC, PIGG, PIGK, PIK3CA, PIK3CA-DT, PIK3R3, PIM2, PIP5K1A, PIPOX, PITPNC1, PIWIL2, PKD1L2, PKD2, PKIB, PKM, PKN2, PKNOX2, PKNOX2-DT, PKP4-AS1,
PLAA, PLBD1, PLD1, PLEKHA8, PLEKHB2, PLEKHH1, PLPP5, PLS1, PLXNA2, PLXND1, PM20D1, PMEL, PML, PMS2CL, PNKD, PNN, PNPLA6, PNPT1, POC1B-GALNT4, POFUT1, POFUT2, POGLUT1, POGZ, POLA2, POLD2,
POLG, POLG-DT, POLG2, POLL, POLQ, POLR2H, POLR2K, POLR3D, POLR3E, POM121L13P, POMP, POP1, POT1, POU2F3, POU3F1, PPA2, PPAT, PPEF2, PPFIA1, PPFIA3, PPIAP28, PPID, PPM1E, PPM1K, PPM1K-DT,
PPME1, PPP1R11, PPP1R14A, PPP1R14B, PPP1R14B-AS1, PPP1R1C, PPP1R2B, PPP1R37, PPP1R3C, PPP1R8, PPP2CB, PPP2R1B, PPP2R2C, PPP2R3A, PPP2R3C, PPP2R5C, PPP2R5CP, PPP3CA, PPP3CA-DT, PPP3CB, PPP3CB-AS1, PPP3CC, PPP4R1, PPP4R3A, PPP6R2,
PPP6R3, PPRC1, PPWD1, PRCC, PRDM4, PRDX3, PRDX5, PRDX6-AS1, PRELID1P1, PRH1, PRH1-PRR4, PRKAB1, PRKAB2, PRKACA, PRKACB, PRKAG2, PRKCB, PRKCH, PRKD3, PRKRA, PRLR, PRM1, PRMT5, PRMT5-DT, PRNP,
PROK1, PROM1, PRORP, PROSER2, PROX2, PRP4K, PRPF18, PRPF3, PRPF38A, PRPF39-DT, PRPF40A, PRPF8, PRR11, PRR23A, PRR23B, PRR4, PRR5, PRR5L, PRRC2B, PRRC2C, PRSS12, PRSS3, PRSS35, PRSS48, PRSS56,
PRTN3, PRUNE2, PSAPL1, PSEN1, PSMB3, PSMC1, PSMC6, PSMD1, PSMD11, PSMD14, PSMD14-DT, PSMD3, PSMD5, PSMD6, PSMD7, PSMD7-DT, PSMD8P1, PSME2, PSME4, PSMF1, PSMG2, PSPC1, PSPH, PTCD1, PTCD3,
PTDSS2, PTK2, PTK7, PTPN18, PTPN2, PTPN21, PTPRD, PTPRD-AS1, PTPRG, PTPRG-AS1, PTTG1IP, PUM2, PVRIG, PVT1, PWP1, PXT1, PYGO2, PYROXD1, PYURF, PZP, QTRT2, R3HCC1, R3HDM2, R3HDM2-DT, R3HDML,
R3HDML-AS1, RAB11A, RAB11FIP3, RAB21, RAB27A, RAB3IL1, RAB44, RAB5B, RAB6C, RABGAP1, RABGGTB, RAC1, RACGAP1, RACK1, RAD17, RAD21, RAD21-AS1, RAD50, RAD51AP1, RAD51C, RAF1, RALBP1P1, RALYL, RAP2C, RAPGEF1,
RARG, RARRES1, RARS1, RASAL2, RASAL3, RASGEF1C, RASGRF2, RASGRP3, RASSF10, RASSF4, RASSF5, RAX, RB1, RBFA, RBL2, RBM17, RBM24, RBM25, RBM34, RBM39, RBM4, RBM45, RBM47, RBM5, RBMS3-AS2,
RBMY2SP, RBP5, RBX1, RC3H2, RCC2, RCN1, RCOR2, RCOR3, RDH13, REC8, REEP5, REL, REL-DT, RET, REXO4, RFC4, RFFL, RFKP6, RFTN1, RFX7, RGN, RGPD4, RGPD4-DT, RGS12, RGS3,
RGS5, RGS6, RGS7, RHBDF1, RHEB, RHOBTB2-AS1, RHOT1, RIDA, RIIAD1, RILPL1, RIMS1, RIN2, RIOK1, RIOX2, RIPPLY2, RLIG1P1, RMDN1, RMRP, RN7SKP152, RN7SKP160, RN7SKP288, RN7SKP64, RN7SL1, RN7SL120P, RN7SL167P,
RN7SL2, RN7SL215P, RN7SL230P, RN7SL288P, RN7SL3, RN7SL34P, RN7SL402P, RN7SL432P, RN7SL434P, RN7SL44P, RN7SL455P, RN7SL464P, RN7SL470P, RN7SL481P, RN7SL492P, RN7SL498P, RN7SL509P, RN7SL538P, RN7SL553P, RN7SL589P, RN7SL604P, RN7SL610P, RN7SL630P, RN7SL675P, RN7SL716P,
RN7SL737P, RN7SL78P, RN7SL792P, RN7SL809P, RN7SL814P, RN7SL81P, RN7SL833P, RN7SL837P, RN7SL840P, RN7SL861P, RN7SL869P, RN7SL88P, RNA5SP181, RNA5SP19, RNA5SP196, RNA5SP242, RNA5SP243, RNA5SP246, RNA5SP292, RNA5SP351, RNA5SP368, RNA5SP377, RNA5SP403, RNA5SP425, RNA5SP434,
RNA5SP443, RNA5SP481, RNA5SP482, RNA5SP54, RNA5SP69, RNA5SP79, RNA5SP86, RNASE11, RNASE2, RNASE4, RNASE8, RNASEH1, RND3, RNF138, RNF14, RNF141, RNF14P4, RNF150, RNF167, RNF182, RNF185, RNF19A, RNF212B, RNF213, RNF217,
RNF220, RNF39, RNF6, RNF7, RNGTT, RNPC3, RNPC3-DT, RNU1-100P, RNU1-52P, RNU1-75P, RNU1-83P, RNU1-88P, RNU2-48P, RNU2-51P, RNU2-61P, RNU5F-2P, RNU6-1, RNU6-100P, RNU6-1043P, RNU6-1143P, RNU6-1155P, RNU6-121P, RNU6-1266P, RNU6-126P, RNU6-1297P,
RNU6-166P, RNU6-199P, RNU6-2, RNU6-211P, RNU6-23P, RNU6-263P, RNU6-295P, RNU6-299P, RNU6-311P, RNU6-317P, RNU6-370P, RNU6-375P, RNU6-377P, RNU6-378P, RNU6-415P, RNU6-418P, RNU6-422P, RNU6-638P, RNU6-670P, RNU6-711P, RNU6-715P, RNU6-726P, RNU6-775P, RNU6-790P, RNU6-862P,
RNU6-877P, RNU6-883P, RNU6-950P, RNU6-964P, RNU6-975P, RNU7-128P, RNU7-134P, RNU7-50P, RNU7-81P, RNVU1-14, RNVU1-15, RNVU1-22, RNY3P11, ROR1, RP9, RP9P, RPF2, RPGRIP1L, RPH3A, RPL10P13, RPL12P20, RPL12P26, RPL12P5, RPL13AP13, RPL13AP26,
RPL13P5, RPL14P1, RPL21P1, RPL21P100, RPL21P130, RPL21P28, RPL21P4, RPL21P57, RPL22L1, RPL22P20, RPL23, RPL23AP22, RPL23AP65, RPL23AP83, RPL23AP85, RPL23AP90, RPL23AP92, RPL23P11, RPL23P5, RPL26P30, RPL27P9, RPL31P11, RPL31P15, RPL31P2, RPL31P49,
RPL31P52, RPL31P7, RPL32P23, RPL34P1, RPL35AP30, RPL36AP14, RPL37, RPL4, RPL5P2, RPL6, RPL7AP65, RPL7P51, RPL7P60, RPL9P28, RPN2, RPP38, RPP38-DT, RPPH1, RPPH1-2P, RPS12P20, RPS13P3, RPS15AP5, RPS15P6, RPS16P3, RPS18P5,
RPS19, RPS19P2, RPS20P33, RPS27P26, RPS29, RPS2P21, RPS2P23, RPS2P29, RPS3A, RPS3AP34, RPS3AP46, RPS6P19, RPS7, RPS8P7, RPSA, RPSAP22, RPSAP42, RPUSD2, RPUSD4, RRP12, RRP8, RSL24D1P3, RSPRY1, RSRC2, RTCB,
RTEL1, RTN4, RTTN, RUBCNL, RUFY1, RWDD2B, RYK, RYR3, S100A2, S100A7, S100PBP, SACM1L, SAFB2, SAMD3, SAMD4B, SAMM50, SANBR, SAP18, SAPCD2P2, SARAF, SART3, SASH1, SAXO2, SAYSD1, SBF2,
SCAF11, SCAI, SCAND1, SCAND3, SCARNA14, SCARNA5, SCARNA7, SCCPDH, SCFD1, SCMH1, SCMH1-DT, SCML4, SCN7A, SCNN1A, SCRIB, SCRN3, SCYL2, SDCBP2, SDCCAG8, SDF2, SDHAP2, SDHAP4, SDHC, SDHD, SEC11A,
SEC11C, SEC13, SEC22B, SEC22C, SEC23A, SEC23B, SEC23IP, SEC24B, SEC24B-AS1, SEC31A, SEC31B, SEC61A1, SEC61A2, SEC61G-DT, SEC62, SEC63, SECISBP2, SECTM1, SEH1L, SEL1L, SEL1L2, SELENOH, SEMA5A, SENP5, SENP6,
SENP7, SEPHS1P6, SEPTIN10, SEPTIN2, SEPTIN4, SEPTIN5, SEPTIN7P6, SEPTIN9, SERF2, SERP1, SERPINE3, SERTAD3, SERTM1, SETD5, SETD6, SF3A1, SF3A3, SF3B1, SF3B3, SF3B4, SFI1, SFMBT1, SFMBT2, SFR1, SFSWAP,
SFT2D1, SFXN1, SGCB, SGO1, SH2B1, SH2D4A, SH2D4B, SH2D7, SH3BGR, SH3BP2, SH3D19, SH3RF2, SH3TC2, SHF, SHOX2, SHQ1, SIMC1, SINHCAF, SIPA1, SIPA1L1, SIPA1L2, SIPA1L3, SIRT1, SKIC3, SLAMF8,
SLC11A2, SLC12A4, SLC12A5, SLC12A9, SLC12A9-AS1, SLC13A5, SLC14A2, SLC15A3, SLC15A4, SLC17A1, SLC19A2, SLC1A2, SLC1A3-AS1, SLC20A1, SLC20A2, SLC22A16, SLC22A4, SLC24A1, SLC25A17, SLC25A25, SLC25A3, SLC25A37, SLC25A39P2, SLC25A45, SLC25A52,
SLC26A5, SLC26A8, SLC27A4, SLC2A3, SLC2A4, SLC2A5, SLC30A10, SLC30A5, SLC35A1, SLC35A3, SLC35B1, SLC35B4, SLC35E3, SLC35E4, SLC36A1, SLC36A3, SLC37A3, SLC37A4, SLC38A8, SLC39A11, SLC39A13, SLC3A1, SLC41A3, SLC41A3-AS1, SLC43A1,
SLC44A1, SLC44A3-AS1, SLC46A3, SLC4A11, SLC5A7, SLC6A1, SLC6A13, SLC6A16, SLC7A5P1, SLC7A8, SLC9A7, SLF1, SLIRP-OT1, SLIT3, SLX9, SMAD3, SMAD7, SMARCAD1, SMARCAD1-DT, SMARCC1, SMARCC2, SMARCD1, SMARCD3, SMC4, SMC6,
SMG1, SMG6, SMG9, SMIM14, SMIM14-DT, SMIM15, SMIM19, SMIM2-AS1, SMIM26, SMIM36, SMIM43, SMUG1, SMYD3, SNAP23, SNAP47, SNCAIP, SND1, SNED1, SNHG17, SNHG33, SNORA22B, SNORA26, SNORA28, SNORA31, SNORA46,
SNORA53, SNORA55, SNORA63, SNORA63E, SNORA73, SNORD11, SNORD12C, SNORD19B, SNORD19C, SNORD1A, SNORD1B, SNORD63B, SNORD73B, SNORD8, SNORD84, SNORD88A, SNORD88C, SNORD90, SNORD94, SNORD95, SNORD99, SNPH, SNRNP40, SNRPC, SNRPE,
SNRPGP8, SNUPN, SNW1, SNX11, SNX12, SNX13, SNX14, SNX16, SOCS2, SOCS4, SOCS5P3, SOD1P1, SOHLH2, SORBS2, SORD, SORL1, SOS2, SOWAHC, SP1, SP100, SP140, SP140L, SP4, SPA17, SPACA1,
SPAG16, SPAG17, SPAG9, SPATA1, SPATA12, SPATA18, SPATS2L, SPC25, SPICE1, SPINK13, SPINK4, SPINK9, SPOCK3, SPOP, SPPL3, SPRTN, SPTAN1, SPTBN2, SQLE, SRBD1, SRCAP, SRCIN1, SRD5A3-AS1, SRFBP1, SRI-AS1,
SRP19, SRP54, SRP72, SRPK1, SRRM1, SRRM2, SRRM3, SRSF10, SRSF11, SRSF3, SRSF4, SRSF5, SSB, SSBP1, SSBP2, SSBP3-AS1, SSBP3P5, SSH3, SSPOP, SSR3, SSUH2, ST13P12, ST6GAL1, ST6GALNAC3, ST6GALNAC4P1,
ST8SIA1, STAB2, STAG1, STAMBP, STARD10, STARD4-AS1, STARD5, STARD6, STARD9, STAT1, STAT3, STAT4, STK32C, STK36, STK38L, STMN3, STN1, STON1-GTF2A1L, STON2, STPG4, STRIP1, STRIP2, STT3A, STX12, STX18,
STX18-AS1, STX2, STXBP3, STYX, SUDS3, SUGT1, SUGT1-DT, SUGT1P2, SUGT1P3, SULF2, SULT1A1, SULT1C2P2, SULT1C4, SUMO1, SUN1, SUN3, SUPT3H, SUPT6H, SUPV3L1, SUV39H2, SVBP, SVOP, SVOPL, SWAP70, SYNCRIP,
SYNE1, SYNE2, SYNJ2, SYNPO2L, SYNPO2L-AS1, SYNRG, SYTL1, TACC1, TACC2, TAF13P2, TAF15, TAF2, TAF4B, TAL1, TAMM41, TANC2, TAOK1, TAPT1, TAPT1-AS1, TARBP1, TARS1, TARS2, TARS3, TAS2R18P, TAS2R31,
TASOR, TASOR2, TATDN1, TATDN3, TAX1BP1, TAX1BP1-AS1, TBC1D14, TBC1D19, TBC1D23, TBC1D30, TBC1D4, TBCB, TBCD, TBK1, TBL1XR1, TBPL1, TBXAS1, TCAF1, TCAIM, TCEA1, TCEAL4, TCEANC2, TCERG1, TCF12, TCL1A,
TCTN1, TDG, TDH, TDP2, TDRD1, TDRD9, TDRP, TEAD4, TECR, TEFM, TENM2, TENM4, TENT2, TENT4B, TERF2, TEX15, TEX2, TEX264, TEX38, TEX41, TEX48, TEX9, TFCP2, TFDP2, TFG,
TFIP11, TFRC, TG, TGFB3, TGIF1, TGS1, THADA, THBS4, THBS4-AS1, THEM4, THOC3, THUMPD1, TIA1, TIAL1, TIAM2, TIGAR, TIGD1, TIMELESS, TIMM10, TLE4, TLK1, TLK2, TLN1, TLN2, TM2D1,
TM2D2, TM2D3, TM4SF18-AS1, TM7SF3, TMBIM1, TMC1, TMC4, TMCO2, TMED5, TMEM101, TMEM11, TMEM117, TMEM128, TMEM131, TMEM145, TMEM167A, TMEM167B, TMEM170A, TMEM170B, TMEM176A, TMEM176B, TMEM179B, TMEM183AP6, TMEM191A, TMEM209,
TMEM212, TMEM218, TMEM222, TMEM248, TMEM252, TMEM252-DT, TMEM253, TMEM254, TMEM259, TMEM268, TMEM269, TMEM30A-DT, TMEM39A, TMEM44, TMEM52B, TMEM59, TMEM62, TMEM63A, TMEM68, TMEM87B, TMEM9, TMF1, TMOD3, TMPRSS13, TMPRSS4,
TMTC4, TNFAIP3, TNFAIP8, TNFRSF10B, TNPO3, TNRC6A, TNS1, TNS3, TOMM20, TOMM40P4, TOP3B, TOPBP1, TPCN2, TPD52, TPI1P2, TPK1, TPM1, TPM3P9, TPO, TPP2, TPR, TPRKB, TPRXL, TPST1, TPST2,
TPT1P5, TRA2A, TRA2B, TRAF1, TRAF3IP3, TRAJ32, TRAJ59, TRAJ60, TRAPPC11, TRAPPC13, TRAPPC2B, TRBV3-1, TRBV6-4, TRBV8-1, TRD-AS1, TRDMT1, TRGV5P, TRIB3, TRIM11, TRIM23, TRIM27, TRIM34, TRIM37, TRIM41, TRIM9,
TRIML2, TRIO, TRIP11, TRIP4, TRMT11, TRMT112, TRMT61B, TRPC4AP, TRPC6P1, TRPM1, TRPM8, TSC1, TSC22D1, TSEN15, TSHR, TSLIG2, TSNAX, TSPAN18-AS1, TSPAN31, TSPAN32, TSTD3, TTC1, TTC17, TTC19, TTC24,
TTC3, TTC4, TTC5, TTC6, TTC9C, TTK, TTLL10, TTLL4, TTLL6, TTLL7-IT1, TUBA4A, TUBB8B, TUFM, TUFMP1, TULP3, TUNAR, TUT4, TVP23B, TXNDC11, TXNRD1, TYW3, U2AF2, U47924.2, UBAP1L, UBAP2,
UBAP2L, UBC, UBE2D1, UBE2D3, UBE2D3P3, UBE2E1, UBE2FP3, UBE2I, UBE2N, UBE2R2-AS1, UBE2T, UBE2V1, UBE3A, UBE3D, UBL5P4, UBL7, UBL7-DT, UBR4, UBR5, UBTD2, UBXN4, UFSP2, UGCG, UGGT1, UGP2,
UGT1A10, UHRF1, UMPS, UQCC1, UQCC2, UQCC6, UQCRC1, UQCRC2, UQCRH, URB1, URGCP, UROD, USB1, USF3, USP21P2, USP22, USP30, USP33, USP34, USP37, USP39, USP4, USP40, USP42, USP44,
USP54, USP6NL, USPL1, UTP18, UTP23, UTP4, UTP6, UTRN, UVRAG, VAMP1, VAMP7, VCPKMT, VILL, VN1R104P, VN1R28P, VN1R64P, VPS13D, VPS26B, VPS33A, VPS33B, VPS33B-DT, VPS37A, VPS37C, VPS45, VPS51,
VPS51P11, VPS52, VPS72, VPS9D1, VPS9D1-AS1, VRK2, VTA1, VTRNA1-1, VTRNA1-2, VTRNA1-3, VWA1, VWA8, VWA8-AS1, VWCE, WASF3, WASHC2C, WASHC2FP, WASHC4, WBP2NL, WDCP, WDHD1, WDPCP, WDR11, WDR11-DT, WDR12,
WDR20, WDR3, WDR33, WDR36, WDR37, WDR41, WDR45, WDR59, WDR76, WDR77, WEE2-AS1, WEE2P1, WFDC3, WIPF2, WIPF3, WLS, WNK1, WNK2, WNK4, WNT7A, WSB1, WSB2, WWP1, WWP2, XPA,
XPC, XPO1, XPO5, XPO6, XPO7, XPOT, XPOTP1, XRCC1, XRCC4, XYLT1, YARS1, YBX1P4, YBX1P7, YEATS2, YJU2, YLPM1, YWHAQP9, YY1AP1, Y_RNA, ZACN, ZBED11, ZBED3-AS1, ZBTB11-AS1, ZBTB20, ZBTB26,
ZBTB38, ZBTB41, ZBTB7B, ZBTB7C, ZC3H10, ZC3H11A, ZC3H12D, ZC3H13, ZC3H14, ZC3H15, ZC3H18, ZC3H7A, ZCCHC10, ZCCHC2, ZCCHC4, ZCCHC7, ZCWPW1, ZCWPW2, ZDHHC11, ZDHHC17, ZDHHC24, ZDHHC3, ZDHHC7, ZFAND4, ZFAND6,
ZFAS1, ZFP30, ZFP64, ZFR, ZFY, ZFYVE26, ZHX3, ZKSCAN3, ZMAT1, ZMAT2, ZMIZ1, ZMPSTE24, ZMYM4-AS1, ZMYND8, ZNF10, ZNF138, ZNF146, ZNF148, ZNF169, ZNF174, ZNF207, ZNF212, ZNF23, ZNF232-AS1, ZNF234,
ZNF24, ZNF248, ZNF260, ZNF28, ZNF30, ZNF311, ZNF335, ZNF341, ZNF341-AS1, ZNF346, ZNF354B, ZNF358, ZNF385A, ZNF385B, ZNF396, ZNF397, ZNF410, ZNF414, ZNF415, ZNF419, ZNF43, ZNF432, ZNF433, ZNF433-AS1, ZNF44,
ZNF451, ZNF461, ZNF468, ZNF480, ZNF487, ZNF493, ZNF496, ZNF501, ZNF502, ZNF529, ZNF529-AS1, ZNF532, ZNF540, ZNF547, ZNF549, ZNF550, ZNF557, ZNF567, ZNF568, ZNF56P, ZNF571, ZNF573, ZNF574, ZNF582, ZNF582-DT,
ZNF583, ZNF587, ZNF587B, ZNF607, ZNF610, ZNF614, ZNF616, ZNF623, ZNF638, ZNF639, ZNF641, ZNF649-AS1, ZNF665, ZNF668, ZNF675, ZNF682, ZNF683, ZNF692, ZNF702P, ZNF714, ZNF726, ZNF728, ZNF730, ZNF750, ZNF761,
ZNF776, ZNF778, ZNF778-DT, ZNF783, ZNF793, ZNF793-AS1, ZNF804A, ZNF839, ZNF892, ZNF98, ZNFX1, ZPBP, ZSCAN12, ZSCAN16-AS1, ZSCAN32, ZSWIM5, ZSWIM8, ZSWIM9, ZWILCH, ZZEF1
